intracellular amino acid homeostasis
Gallus gallus, Gene Ontology annotations

A homeostatic process involved in the maintenance of a steady state level of amino acids within a cell.

Identifier: GO:0080144
Synonyms: cellular amino acid homeostasis
Parent terms: is a intracellular chemical homeostasis
Child terms with annotated genes: intracellular glutamate homeostasis (2)
Aspect: biological process
Evidence codes: IBA biological aspect of ancestor; IEA electronic annotation; ISS sequence or structural similarity; TAS traceable author statement

Genes annotated directly (2):
- OVAL (ovalbumin (SERPINB14)): involved in, TAS PMID:1942038
- PQLC2 (PQ loop repeat containing 2): involved in, IBA; IEA; ISS

Further genes annotated to more specific terms (2):
- GLS2 (glutaminase 2)
- KCTD7 (potassium channel tetramerization domain containing 7)
